Organism: Homo sapiens
Source: Harmonizome dataset ENCODE Transcription Factor Binding Site Profiles
Set type: transcription factor binding site profile
Association: gene-transcription factor binding site profile associations by binding of transcription factor near transcription start site of gene in cell line
Measurement: transcription factor DNA-binding by ChIP-seq

Genes (2514):
A2M, AAMDC, AAMP, AAR2, AARSD1, AASDH, ABCA4, ABCB10, ABCG5, ABCG8, ABHD18, ABI2, ABRACL, ACAT2, ACBD5, ACIN1, ACO2, ACOT1, ACOT2, ACOT7, ACOT8, ACOX3, ACP2, ACP6, ACSF3,
ACTA1, ACTB, ACTG1, ACTMAP, ACTN3, ACTN4, ACTR1B, ACTR3, ACYP2, ADAR, ADAT2, ADCY4, ADGRF3, ADISSP, ADK, ADM, ADORA2A-AS1, ADPGK, ADPRS, ADRA1A, ADRM1, AFG1L, AFG2A, AFG2B, AFMID,
AGBL5, AGK, AGPAT1, AGRN, AHSG, AIDA, AIRIM, AJUBA, AK8, AK9, AKAP12, AKAP19, AKAP7, AKIRIN1, AKIRIN2, AKT1S1, ALDH6A1, ALG10, ALG10B, ALG3, ALKBH1, ALKBH3, ALKBH5, ALKBH6, AMACR,
AMN1, ANAPC15, ANAPC2, ANAPC5, ANG, ANGEL1, ANGPTL1, ANGPTL3, ANKFY1, ANKRD13A, ANKRD17, ANKRD24, ANKRD34A, ANKRD40, ANKRD54, ANKS1A, ANKS3, ANKS4B, ANLN, ANXA11, ANXA3, AOPEP, AP1G1, AP1G2, AP1M1,
AP2A1, AP2B1, AP2S1, AP3M1, AP3S2, AP4B1, AP4E1, AP4S1, AP5S1, APIP, APOB, APOE, APOM, APTX, AQR, ARC, ARF4, ARFRP1, ARHGAP1, ARHGAP42, ARHGAP5, ARHGAP5-AS1, ARHGDIA, ARHGEF12, ARHGEF17,
ARID1A, ARID3B, ARK2N, ARL6IP1, ARMC1, ARMH3, ARPC4, ARPC4-TTLL3, ARPC5, ARPP19, ARSB, ARSK, ASB2, ASPA, ASPH, ASPSCR1, ATAD3A, ATAD3B, ATE1, ATF2, ATF4, ATG16L1, ATG3, ATG4B, ATMIN,
ATP1A1, ATP5F1C, ATP5MC2, ATP5PF, ATP6V1G2, ATP8B2, ATR, ATXN1, ATXN1L, ATXN7L3, AUP1, AURKA, AURKAIP1, AURKB, AXIN2, B4GALT1, B4GALT7, B9D2, BABAM1, BAG2, BAG4, BANF1, BANP, BAP1, BARD1,
BATF2, BAZ2A, BAZ2B, BBIP1, BBOF1, BBS1, BBS7, BCL10, BCL2L12, BCL2L2, BCL2L2-PABPN1, BCL7A, BCL7B, BDP1, BIRC5, BLOC1S5, BLOC1S5-TXNDC5, BMS1, BMS1P4, BOD1, BOK, BOK-AS1, BORCS8, BORCS8-MEF2B, BPGM,
BPIFB2, BRCA1, BRD10, BRD3OS, BRD8, BRF2, BRIP1, BRMS1L, BROX, BTBD1, BTN2A1, BTRC, BUD23, BYSL, C10orf88, C11orf68, C12orf57, C14orf119, C17orf75, C18ORF21, C19orf48P, C1D, C1RL, C1RL-AS1, C2CD5,
C2orf42, C2orf76, C3, C3orf18, C4orf46, C8G, C8orf33, C8orf44, C8orf44-SGK3, C8orf76, CABIN1, CADM1, CALM1, CALM2, CALM3, CAMK2D, CAMKK1, CAMLG, CAMTA1, CAMTA2, CAND1, CAP1, CAP2, CAPN10, CAPN13,
CAPN2, CAPRIN1, CAPS2, CAPZB, CARD19, CARF, CARINH, CASP8AP2, CBLL1, CBX3P2, CBX7, CCAR2, CCDC107, CCDC12, CCDC124, CCDC142, CCDC146, CCDC163, CCDC191, CCDC28A, CCDC57, CCDC59, CCDC61, CCDC69, CCDC71,
CCDC77, CCDC86, CCDC88A, CCDC9, CCDC97, CCL20, CCNA2, CCNB1IP1, CCNC, CCNK, CCNL1, CCNL2, CCNQ, CCNT2, CCT3, CCT4, CCT6B, CCT7, CCT8, CD248, CD2BP2, CD320, CDC123, CDC14A, CDC23,
CDC25C, CDC37, CDC37L1, CDCA3, CDCA8, CDIPT, CDK11A, CDK11B, CDK12, CDK16, CDK5, CDK5RAP1, CDK5RAP3, CDKAL1, CDKL4, CDKN1A, CDKN2AIP, CDKN3, CEACAM19, CEACAM21, CENPP, CENPT, CENPW, CEP350, CEP57,
CEP70, CEP95, CES1, CETN3, CFAP20, CFAP299, CFAP410, CFAP61, CFAP68, CFAP97, CFL1, CHCHD10, CHCHD2, CHCHD3, CHCHD5, CHD6, CHD8, CHLSN, CHMP1B, CHMP4A, CHMP4B, CIAO2A, CIDECP1, CIMAP3, CINP,
CIRBP, CIRBP-AS1, CITED2, CKS1B, CKS2, CLASP1, CLDND1, CLEC16A, CLHC1, CLPTM1L, CLSPN, CLTA, CLTC, CMC1, CMTR1, CNN2, CNOT1, CNP, COA4, COG3, COL18A1-AS1, COL1A1, COLGALT1, COMMD2, COMMD8,
COPE, COPS2, COPS4, COPS5, COPS7B, COPS8, COPZ1, COQ10B, COQ4, COQ5, COQ7, COX14, COX16, COX19, COX20, COX6A1, COX8A, CPNE1, CPPED1, CPSF1, CPSF4, CPT2, CRADD, CREG1, CRIPT,
CRK, CRLF3, CRMA, CRTC2, CRYZ, CRYZL1, CS, CSPP1, CST3, CSTB, CSTF1, CSTF2T, CSTPP1, CTBS, CTC1, CTCF, CTDSP1, CTIF, CTNNB1, CTNNBIP1, CTNNBL1, CTNND1, CTSA, CTU2, CUL4A,
CUTA, CWC25, CWC27, CWF19L1, CYB5A, CYB5B, CYLD, CYP20A1, CYREN, DAB1, DACT3, DAPK3, DBI, DBP, DCAF1, DCAF10, DCAF11, DCAF5, DCLRE1B, DCP1A, DCP1B, DCPH1, DCTN5, DCTN6, DCUN1D3,
DDAH1, DDI2, DDOST, DDX1, DDX11L2, DDX18, DDX19A, DDX25, DDX28, DDX49, DDX5, DDX51, DDX55, DEGS1, DENND1A, DEPP1, DEPTOR, DET1, DGKH, DHCR24, DHDDS, DHPS, DHRS1, DHRS2, DHX15,
DHX33, DHX34, DHX8, DIAPH1, DIP2C-AS1, DIPK1A, DIPK2A, DLD, DMAP1, DMTF1, DNAAF19, DNAAF8, DNAH7, DNAH9, DNAJB12, DNAJB2, DNAJB9, DNAJC2, DNAJC30, DNAL4, DNM2, DNPH1, DNTTIP1, DNTTIP2, DOCK4,
DOCK7, DOK4, DOP1A, DORIP1, DPF3, DPH1, DPH3, DPP9, DPY19L3, DPY19L4, DRAP1, DRC3, DRC4, DRG2, DSC2, DSN1, DSTN, DSTYK, DUS1L, DUS2, DUSP5, DVL3, DXO, DYNC2H1, DYNC2I1,
DYNLRB1, DZANK1, E2F4, E2F6, E2F8, E4F1, EAPP, EARS2, EBF3, ECD, ECE2, ECH1, EDC3, EDC4, EEF1AKMT1, EEF1B2, EEF2, EEF2K, EEFSEC, EFCAB11, EFCAB7, EFNA1, EFTUD2, EGLN1, EGR1,
EGR3, EGR4, EIF1AD, EIF1AY, EIF1B, EIF2AK2, EIF2AK3, EIF2B1, EIF2B2, EIF2B3, EIF2B4, EIF2D, EIF3B, EIF3D, EIF3F, EIF3H, EIF4A1, EIF4E2, EIF4G2, EIF5A, EIF5B, EIF6, EIPR1, ELL, ELL2,
ELMO2, ELMOD3, ELOC, EMC3, EMC4, EMC7, EMC9, EME2, EMG1, EML4, EML6, ENO1, ENO1-AS1, ENSA, ENTPD5, EP300, EPHA2, EPHX2, EPM2A, EPN1, EPS15, ERBIN, ERCC5, ERF, ERG28,
ERI2, ERLIN2, ERN1, ERRFI1, ERV3-1, ESCO1, ESRP2, ESYT1, ETFDH, ETV4, ETV6, EVI5L, EXD2, EXD3, EXOC1, EXOC2, EXOC3L1, EXOC7, EXOSC4, EXTL2, F2RL3, FABP5P3, FAF1, FAH, FAM117B,
FAM149B1, FAM168A, FAM177A1, FAM220A, FAM222A, FAM32A, FAM53C, FAM76B, FAM78A, FAM89B, FAN1, FANCD2, FANCM, FASTKD1, FASTKD4, FBLIM1, FBXL15, FBXL19, FBXL19-AS1, FBXL9P, FBXO30, FBXO33, FBXO36, FBXO43, FBXO45,
FBXO46, FBXO7, FBXW5, FBXW7, FBXW8, FBXW9, FDFT1, FDXACB1, FDXR, FEM1A, FEM1C, FERMT2, FGD4, FGD6, FGFBP3, FGFR1OP2, FGFRL1, FHIT, FIG4, FKBP3, FKBPL, FLJ13224, FLNA, FMC1, FMNL2,
FMNL3, FN1, FNDC3B, FNTA, FOS, FOSB, FOSL1, FOSL2, FOXA1, FOXN2, FOXO1, FOXO3, FRA10AC1, FRAT1, FRAT2, FRG1BP, FRS3, FUBP3, FUT2BP, G2E3, G3BP2, GABARAPL2, GABPA, GADD45G, GALK2,
GALNT4, GAMT, GAN, GAPDH, GAS5, GATC, GBE1, GBF1, GBP1, GBP2, GCAT, GCLC, GCSH, GDF15, GDI2, GEMIN7, GET4, GFAP, GFM2, GHDC, GHITM, GIN1, GINS2, GINS3, GJB1,
GLB1, GLB1L, GLIPR1, GLIPR2, GLOD4, GLRX3, GLUD1, GLYCTK, GMEB2, GNA11, GNA12, GNAL, GNAO1-AS1, GNAZ, GNG4, GOLM2, GOLPH3L, GOLT1B, GON4L, GORASP1, GORASP2, GPALPP1, GPATCH4, GPBP1L1, GPHN,
GPKOW, GPR108, GPR158, GPRC5C, GPSM2, GRB14, GRB2, GRB7, GRK6, GRN, GRPEL1, GRPEL2, GRWD1, GSPT1, GSS, GSTA4, GSTCD, GSTO1, GTF2A1, GTF2E1, GTF2H3, GTF3C2, GTF3C3, GTF3C5, GTPBP1,
GTSF1L, GUCD1, GUSBP2, H1-2, H1-4, H2AC11, H2AC12, H2AC17, H2AC20, H2AC21, H2AC4, H2AC6, H2AC8, H2AZ1, H2AZ2, H2BC11, H2BC12, H2BC17, H2BC21, H2BC4, H2BC5, H2BC8, H3C2, H4C2, H4C3,
H4C4, H4C5, H4C8, HAAO, HACD1, HAPSTR1, HAUS5, HAUS6, HBP1, HDAC6, HDGF, HDGFL2, HDIP1, HDLBP, HEATR5A, HEATR6, HECTD1, HECTD3, HELQ, HELZ, HEMK1, HERPUD1, HES6, HEXD, HEXIM1,
HEXIM2, HFM1, HIGD2A, HIKESHI, HIP1, HIPK1, HIPK2, HIRA, HMGXB3, HMGXB4, HMX3, HNF1A, HNMT, HNRNPA1L2, HNRNPA3, HNRNPC, HNRNPD, HNRNPF, HNRNPH1, HNRNPL, HNRNPUL1, HOMER1, HOXA5, HPCA, HPCAL1,
HPF1, HPS4, HPX, HS1BP3, HSF2BP, HSP90AB1, HSP90B1, HSPA12A, HSPD1, HSPE1, HSPE1-MOB4, HTRA2, HUS1, HYAL3, HYCC2, IBTK, ICE1, ID2, IDH1, IDH3B, IDNK, IER2, IFRD2, IFT20, IFT46,
IFT56, IFT70B, IFTAP, IKZF2, IL17B, IL17F, IL1R1, IL4R, ILF3, IMMT, IMP4, ING4, INO80, INO80B, INO80B-WBP1, INO80C, INO80D, INPPL1, INTS1, INTS12, INTS13, INTS14, INTS4, INTS5, IPO11,
IPO4, IQGAP1, IRAG1-AS1, IREB2, IRF3, IRGQ, ISG15, ISG20L2, IST1, ISY1, ISY1-RAB43, ITFG2, ITGA1, ITGB1BP2, ITGB3BP, ITIH3, ITPR1, ITSN1, JADE1, JMJD6, JRK, JUNB, KAT5, KAT6A, KAT7,
KAT8, KATNB1, KBTBD2, KBTBD4, KBTBD6, KCNH2, KCNJ11, KCTD16, KCTD20, KCTD5, KDM1B, KDM3A, KDM4C, KDM5A, KDM5D, KDM7A, KDM8, KDSR, KHSRP, KIAA0586, KIAA0753, KIAA1549, KIF16B, KIF18B, KIF20A,
KIF21B, KIF2C, KIF3B, KIF6, KIFC3, KIN, KIZ, KLC4, KLF6, KLF7, KLHDC10, KLHDC4, KLHDC8B, KLHL20, KLHL21, KLHL22, KLHL42, KLHL7, KMT2C, KMT5B, KNG1, KPNB1, KPTN, KRAS, KRR1,
KRT19, KRTCAP2, KYAT1, LACTB, LAMB2, LAMP1, LAMTOR2, LANCL2, LARGE1, LARP7, LAS1L, LASP1, LATS1, LCA5, LCAT, LDAF1, LDAH, LEAP2, LENG8, LEO1, LGR5, LIAS, LIG3, LIMA1, LIN52,
LIN54, LINC00240, LINC00242, LINC00273, LINC00862, LINC01011, LINC01547, LIPG, LIX1L, LLGL1, LMAN2L, LMBR1, LMBRD1, LMCD1, LMF2, LMNB1, LOC100129518, LOC100130417, LOC100272217, LOC100287792, LOC100289361, LOC100499194, LOC100505782, LOC100506083, LOC100506469,
LOC100507217, LOC100507250, LOC100507462, LOC100507557, LOC100507564, LOC148413, LOC150776, LOC256880, LOC643770, LOC644656, LOC644961, LOC645513, LOC646626, LOC652276, LOC728175, LOC728743, LOC730101, LOC81691, LPGAT1, LPP, LPP-AS2, LPXN, LRIG2, LRP10, LRP12,
LRRC40, LRRC8A, LRSAM1, LSM1, LSM11, LSM14B, LTN1, LUC7L2, LURAP1L, LYRM1, LYSMD1, LYSMD3, LZIC, M6PR, MAD1L1, MADD, MAEA, MAF1, MAFG, MAFG-AS1, MAGOH, MAGOHB, MAIP1, MALAT1, MAML1,
MAN2C1, MANSC1, MAOB, MAP2K6, MAP3K11, MAP3K14, MAP3K7, MAPK14, MAPKAPK2, MAPKAPK5, MAPKAPK5-AS1, MAPKBP1, MAPRE1, MARF1, MARK2, MARS1, MAT1A, MATCAP2, MBD1, MBD5, MBIP, MBNL1, MBTPS2, MCEE, MCL1,
MCM10, MCM8, MDC1, MDH1, MDP1, MED19, MED20, MED22, MED23, MED24, MED27, MED9, MEF2A, MEGF8, MEIS1, MEMO1, MEPCE, METTL13, METTL14, METTL15, METTL17, METTL23, METTL25, METTL25B, METTL3,
METTL9, MEX3C, MFN2, MFSD11, MFSD8, MGAT2, MGME1, MGMT, MGST2, MICALL2, MIDEAS, MIER3, MIIP, MINDY1, MIR1-1HG, MIR1181, MIR1281, MIR1292, MIR1470, MIR1538, MIR22HG, MIR26B, MIR30C1, MIR3142, MIR3143,
MIR3153, MIR3170, MIR3189, MIR3193, MIR3648-1, MIR3652, MIR3678, MIR3687-1, MIR3928, MIR4258, MIR4426, MIR4453, MIR4453HG, MIR4470, MIR4505, MIR4515, MIR4530, MIR4657, MIR4665, MIR4727, MIR4734, MIR4754, MIR4779, MIR4784, MIR484,
MIR554, MIR615, MIR629, MIR636, MIR638, MIR658, MIR663A, MIR663B, MIR933, MITD1, MIXL1, MKKS, MKRN2, MKRN3, MLEC, MLLT10, MLLT6, MLST8, MMACHC, MMADHC, MNAT1, MNT, MOB3C, MORC2, MORC3,
MORF4L1, MORN1, MOSPD3, MPDU1, MPHOSPH10, MPLKIP, MPZL1, MRGPRF, MRM3, MROH8, MRPL1, MRPL13, MRPL16, MRPL18, MRPL2, MRPL23-AS1, MRPL24, MRPL28, MRPL3, MRPL30, MRPL39, MRPL4, MRPL40, MRPL44, MRPL48,
MRPL53, MRPL58, MRPL9, MRPS10, MRPS15, MRPS17, MRPS18C, MRPS22, MRPS23, MRPS31, MRPS34, MRPS35, MRPS6, MSL3, MSRB3, MST1P2, MSX1, MTBP, MTCH1, MTERF1, MTERF3, MTERF4, MTF2, MTFR1, MTFR2,
MTG2, MTIF2, MTIF3, MTM1, MTMR4, MTMR9, MTOR, MTRF1, MTRF1L, MTTP, MTX1, MUL1, MUS81, MXD3, MXRA7, MYC, MYH10, MYH11, MYH7B, MYH9, MYL12A, MYL6, MYL9, MYO1D, MYO1E,
MZT2A, MZT2B, N4BP1, N4BP2L2, NAA80, NAB2, NACC1, NAGA, NAGPA, NARS1, NAXD, NBR1, NBR2, NCAPH2, NCBP3, NCOA3, NCOR1, NDE1, NDOR1, NDUFA10, NDUFA11, NDUFA5, NDUFAF1, NDUFAF8, NDUFB3,
NDUFB6, NDUFC2, NDUFC2-KCTD14, NDUFS1, NDUFS3, NDUFS7, NEAT1, NEK2, NEK8, NELFA, NELFB, NEMF, NEMP1, NEU4, NEURL2, NFAT5, NFATC3, NFATC4, NFE2L2, NFIL3, NFKBIA, NFKBIB, NFKBIL1, NFX1, NFXL1,
NFYA, NGDN, NIF3L1, NIPA2, NIT2, NKAP, NKAPP1, NKX2-5, NLE1, NLRX1, NME1, NME1-NME2, NME3, NMNAT1, NOC4L, NODAL, NOL10, NOL11, NOL12, NOL6, NOL8, NOLC1, NOP16, NOP56, NOP9,
NOSIP, NOXA1, NPAS2, NPHP1, NPLOC4, NR1H2, NR1H3, NR2C2, NR2F1, NR2F6, NR4A2, NR4A3, NRIP1, NRIP3, NSA2, NSFL1C, NSL1, NSMCE2, NSUN5, NT5DC1, NTAN1, NUBPL, NUDT19, NUDT5, NUDT6,
NUF2, NUFIP1, NUMB, NUP107, NUP153, NUP155, NUP214, NUP42, NUP54, NUTF2, NXT1, OARD1, OAZ3, OCEL1, OCSTAMP, ODAD4, ODR4, OFD1, OGA, OGFOD2, OGFOD3, OMA1, OPA1, OPA3, OPN3,
ORC1, ORC2, ORC3, ORC4, ORM1, ORM2, ORMDL3, OSBPL2, OSER1, OSGEPL1, OSGIN2, OST4, OTUD7B, OXA1L, OXNAD1, P2RX2, P4HB, PAAF1, PABIR1, PABPC4, PABPN1, PAFAH1B2, PAICS, PAK4, PALB2,
PALM3, PANK3, PANX1, PARK7, PARN, PARP1, PARP2, PARP3, PARS2, PBXIP1, PCBP1, PCBP1-AS1, PCF11, PCID2, PCIF1, PCK1, PCK2, PCM1, PCNA-AS1, PCNP, PCNX3, PCOLCE2, PCP4L1, PDCD5, PDCD6,
PDCD7, PDCL3, PDE6D, PDHB, PDIA4, PDIA6, PDLIM5, PDLIM7, PDZRN3, PEDS1, PEDS1-UBE2V1, PELO, PELP1, PEMT, PER2, PERP, PET117, PEX1, PEX10, PEX13, PEX14, PEX16, PEX3, PFAS, PFDN4,
PFKFB3, PFKFB4, PFKM, PFN1, PGBD4, PGC, PGD, PHACTR4, PHB2, PHF12, PHF13, PHF5A, PHF7, PHKG2, PHLDA1, PHLDA2, PIGF, PIGG, PIGL, PIGU, PIK3R4, PIKFYVE, PINX1, PJA2, PKNOX1,
PLA2G15, PLAC8, PLEKHA7, PLEKHG2, PLEKHH3, PLEKHM3, PLGRKT, PLOD1, PLPP6, PLPPR2, PLXNB1, PNKD, PNN, PNPLA4, PNRC1, POC1B, POC1B-GALNT4, POFUT3, POLA1, POLD1, POLD4, POLDIP2, POLDIP3, POLE2, POLR1F,
POLR1G, POLR2A, POLR2D, POLR2M, POLR3E, POLR3F, POLR3GL, POMT1, POP4, PPAT, PPCDC, PPHLN1, PPIA, PPIG, PPIL1, PPIL3, PPIL4, PPM1A, PPM1B, PPM1D, PPP1CC, PPP1R12C, PPP1R13L, PPP1R3E, PPP1R8,
PPP2R3B, PPP2R3C, PPP2R5D, PPP3CB, PPP4R3A, PPP6R1, PPTC7, PRADC1, PRCC, PRDM4, PRDM7, PRDM9, PRDX3, PRICKLE4, PRKAB2, PRKACB, PRKCE, PRKRIP1, PRM1, PRMT1, PRMT5, PRMT7, PRODH2, PRORP, PRORSD1P,
PRP4K, PRPF31, PRPF38A, PRR11, PRR13, PRRG2, PRUNE1, PRUNE2, PSCA, PSD, PSKH1, PSMA6, PSMB1, PSMB2, PSMC2, PSMD11, PSMD14, PSMD3, PSME1, PSME2, PSME3, PSMG3, PSMG4, PTCD1, PTDSS1,
PTER, PTGR3, PTMA, PTP4A3, PTPN11, PTPN6, PTPRK, PUM1, PUM3, PURB, PUS10, PUS3, PVR, PWP1, PWWP2A, PXT1, QNG1, QPCT, QPCTL, QSER1, QTRT2, R3HCC1, R3HDM1, RAB11A, RAB11B,
RAB11FIP1, RAB18, RAB27A, RAB2B, RAB39B, RAB5C, RAB8A, RAB8B, RABEPK, RABGGTB, RABL3, RACK1, RAD51AP2, RAD54L, RAD9B, RADIL, RAET1K, RAF1, RALY, RANBP1, RANBP10, RANBP6, RANBP9, RAP2A, RAPGEF1,
RAPGEF6, RARS1, RARS2, RASAL2, RASSF10, RBBP5, RBL1, RBM12, RBM19, RBM28, RBM39, RBM41, RBM42, RBM48, RBM6, RBMS1, RBPJ, RBPMS, RBSN, RCC1, RCE1, RCN2, RDH11, RECQL, RECQL5,
RELB, RER1, RERE, RETSAT, REV3L, REXO1, REXO4, RFC4, RFXANK, RGL2, RGS5, RHOJ, RHOT2, RIC1, RIF1, RILP, RIMOC1, RLF, RMDN3, RMND1, RMRP, RNASE4, RND3, RNF141, RNF151,
RNF166, RNF181, RNF185, RNF19B, RNF25, RNF31, RNF43, RNF5P1, RNF8, RNH1, RNPS1, RNU11, RNU12, RNU4ATAC, RNU6ATAC, ROCK2, RPGR, RPIA, RPL10, RPL12, RPL13, RPL18, RPL21, RPL21P28, RPL22,
RPL23, RPL24, RPL26, RPL27, RPL29, RPL3, RPL32, RPL32P3, RPL36AL, RPL37, RPL38, RPL6, RPL7A, RPL8, RPL9, RPLP2, RPN2, RPP25L, RPPH1, RPRD1B, RPS13, RPS15A, RPS16, RPS19, RPS19BP1,
RPS2, RPS20, RPS26, RPS27, RPS27A, RPS5, RPS6KA5, RPS6KB2, RPS7, RPS8, RRAGA, RRAS, RRM1, RRN3P3, RRP1, RRP15, RRP1B, RRP9, RRS1, RSBN1, RSBN1L, RSF1, RSPH3, RSRC1, RSU1,
RTEL1, RTEL1-TNFRSF6B, RTF2, RTTN, RUNDC1, RWDD1, S100P, S100PBP, SAC3D1, SAE1, SAMD4B, SAP30BP, SAR1B, SARAF, SARM1, SASH1, SBDS, SBDSP1, SCAF1, SCAF11, SCAF8, SCAND1, SCAND2P, SCARNA2, SCNM1,
SCPEP1, SCRIB, SDE2, SDR39U1, SEC13, SEC14L4, SEC22B, SEC23A, SECISBP2, SELENOH, SELENOI, SELENOW, SEMA3G, SEMA4G, SENP1, SENP5, SEPHS2, SEPTIN2, SEPTIN7P2, SEPTIN9, SERPINA5, SERPIND1, SERPINF2, SERPINH1, SERTAD3,
SETD3, SEZ6, SF3A3, SF3B4, SF3B5, SF3B6, SGF29, SH3PXD2B, SHARPIN, SHB, SHC1, SHFL, SHKBP1, SHLD2, SHMT1, SHOC2, SINHCAF, SIRAL2, SIRT2, SIRT6, SIRT7, SKA2, SKAP2, SKIC3, SLC10A7,
SLC11A2, SLC16A5, SLC17A2, SLC17A9, SLC1A5, SLC20A2, SLC25A1, SLC25A21, SLC25A22, SLC25A23, SLC25A33, SLC25A46, SLC27A1, SLC2A4, SLC30A7, SLC33A1, SLC35A5, SLC35B1, SLC35C1, SLC35D1, SLC35E1, SLC35F5, SLC39A13, SLC39A14, SLC39A3,
SLC43A1, SLC44A1, SLC4A1AP, SLC4A2, SLC4A3, SLC5A3, SLC61A1, SLC68A1, SLC7A1, SLC7A5P1, SLC7A6OS, SLC9B2, SLIRP, SLIT2, SLMAP, SLX4IP, SLX9, SMARCAD1, SMARCD2, SMCHD1, SMCR8, SMG5, SMG7, SMG7-AS1, SMG8,
SMOC1, SMPD3, SMPD4, SMYD2, SNAPC1, SND1, SNF8, SNHG29, SNHG3, SNHG32, SNHG5, SNHG6, SNHG7, SNHG9, SNORA17A, SNORA17B, SNORA21, SNORA48, SNORA52, SNORA64, SNORA78, SNORA7A, SNORD110, SNORD12, SNORD12B,
SNORD12C, SNORD139, SNORD17, SNORD24, SNORD36B, SNORD43, SNORD45A, SNORD45C, SNORD46, SNORD48, SNORD49A, SNORD49B, SNORD50A, SNORD50B, SNORD54, SNORD55, SNORD60, SNORD68, SNORD74, SNORD75, SNORD76, SNORD77, SNORD83A, SNORD95, SNRNP27,
SNRNP40, SNRNP70, SNRPA, SNRPA1, SNRPB, SNRPB2, SNRPC, SNRPD2, SNRPD3, SNTA1, SNX1, SNX11, SNX15, SNX16, SNX17, SNX18, SNX2, SNX27, SNX5, SOAT2, SOCS1, SOST, SOX9, SP1, SP100,
SP140L, SP2, SP3, SPACA9, SPAG4, SPAG7, SPAG8, SPAST, SPATA2, SPATA24, SPATA2L, SPEF1, SPHK2, SPINDOC, SPOCK1, SPOPL, SPRED1, SPRY4, SPTLC1, SQLE, SRARP, SRCIN1, SREK1IP1, SRF, SRP19,
SRRD, SRRM1, SRRT, SRSF11, SRSF2, SRSF6, SSBP1, SSNA1, SSU72, SSUH2, ST13, ST3GAL1, ST3GAL2, ST7, ST7-AS1, ST7-OT4, STAT1, STAT3, STAT5B, STAU1, STK16, STK35, STK36, STK40, STKLD1,
STOML2, STRADB, STRN3, STX10, STX12, STX16, STX16-NPEPL1, STX18, STX4, STXBP5, SUCLG1, SUGCT, SUN2, SUPT5H, SUPT7L, SUPV3L1, SURF4, SURF6, SUSD1, SYF2, SYNCRIP, SYNGAP1, SYNJ2, TACO1, TADA3,
TAF11, TAF1C, TAF3, TAF4, TAF5, TAF5L, TAOK3, TAPBPL, TARS2, TASOR2, TAT, TATDN3, TBC1D10B, TBC1D12, TBC1D13, TBC1D14, TBC1D17, TBC1D19, TBC1D22A, TBCC, TBCE, TBL1X, TBL3, TBP, TBX18,
TBXAS1, TCEA1, TCF7, TCF7L2, TCIRG1, TCP1, TDP1, TECPR2, TEDC2, TEFM, TENT5B, TEPSIN, TERC, TERF2, TEX2, TF, TFPT, TGFB1, TGIF2, TGIF2-RAB5IF, THADA, THAP4, THAP5, THBS1, THBS3,
THEM4, THOC5, THSD1P1, THUMPD1, TICRR, TIGD1, TIGD2, TIGD6, TIMCC, TIMM29, TIMM9, TINF2, TIPRL, TK1, TLCD1, TLCD5, TLE1, TLE3, TLE4, TM7SF2, TM9SF1, TM9SF4, TMBIM4, TMED1, TMED2,
TMEM101, TMEM123, TMEM128, TMEM134, TMEM147, TMEM165, TMEM167B, TMEM183A, TMEM183BP, TMEM184C, TMEM203, TMEM208, TMEM222, TMEM230, TMEM237, TMEM242, TMEM245, TMEM25, TMEM256, TMEM256-PLSCR3, TMEM41A, TMEM41B, TMEM63A, TMEM69, TMEM79,
TMEM91, TMPPE, TMX2, TMX2-CTNND1, TNFAIP1, TNRC18, TNRC6A, TNRC6B, TNS4, TOB2, TOM1, TOM1L2, TOMM40, TOMM6, TOP2A, TOP3A, TOP3B, TOPBP1, TOR1AIP1, TOX4, TPD52L2, TPGS1, TPK1, TPM1, TPM2,
TPM3, TPMT, TPPP, TPR, TPRKB, TPX2, TRAF3IP2-AS1, TRAF5, TRAF7, TRAIP, TRAK2, TRAM1L1, TRAPPC12, TRAPPC2, TRAPPC2B, TRAPPC6B, TRAPPC9, TRDMT1, TRIAP1, TRIM4, TRIM46, TRIM47, TRIP12, TRIP4, TRIR,
TRMT1, TRMT10A, TRMT10C, TRMT2A, TRMT44, TRMT6, TRMT61B, TRMU, TRUB1, TRUB2, TSACC, TSHZ1, TSHZ3, TSLIG2, TSLIG3A, TSLIG3B, TSN, TSNAXIP1, TSPAN2, TSPAN7, TSPAN9, TSR2, TSSC4, TTC21A, TTC21B,
TTC27, TTC31, TTC4, TTC41P, TTI1, TTI2, TTLL5, TTPAL, TUBB4B, TUBGCP3, TUBGCP6, TUFM, TUFT1, TUG1, TUT1, TWSG1, TXNDC17, TXNDC9, TXNIP, TYW1, TYW1B, TYW2, TYW3, TYW5, U2AF2,
U2SURP, UBAC1, UBALD1, UBAP1, UBAP2, UBE2J2, UBE2T, UBE2Z, UBE3D, UBFD1, UBIAD1, UBL7, UBQLN4, UBR2, UBR4, UBXN4, UBXN6, UCKL1, UFL1, UHRF1, UPB1, UPF2, UQCC4, UQCC6, UQCRC2,
URB2, URGCP-MRPS24, UROD, USE1, USP3, USP30, USP32, USP36, USP40, USP5, USPL1, UTP11, UTP3, UTP6, UVRAG, UXT, VAMP4, VAPA, VAT1L, VCL, VCPIP1, VEZT, VGF, VIL1, VIRMA,
VKORC1, VKORC1L1, VMA12, VMA22, VMAC, VPS13D, VPS25, VPS26C, VPS28, VPS29, VPS33B, VPS45, VPS4B, VPS72, VPS9D1, VRK3, VSNL1, VTI1A, VTN, VTRNA1-2, VWA1, WAC, WASHC5, WDFY1, WDPCP,
WDR1, WDR11, WDR12, WDR13, WDR24, WDR31, WDR36, WDR4, WDR45B, WDR53, WDR74, WDR81, WEE1, WFDC3, WIZ, WNK4, WNT6, WRNIP1, WSCD1, WTAP, WWOX, WWP1, WWTR1-AS1, XKR7, XPNPEP3,
XPO6, XRCC3, YARS1, YEATS4, YIPF2, YIPF5, YJU2, YTHDC1, YTHDF2, YWHAB, YWHAZ, ZBED11, ZBED6, ZBTB11, ZBTB26, ZBTB37, ZBTB4, ZBTB42, ZBTB45, ZBTB5, ZBTB6, ZBTB7B, ZC3H11A, ZC3H15, ZC3H6,
ZC3HC1, ZCCHC17, ZCCHC3, ZCRB1, ZCWPW1, ZDHHC24, ZDHHC6, ZEB1, ZEB1-AS1, ZER1, ZFAND2A, ZFAND2B, ZFAND3, ZFAS1, ZFP1, ZFP36, ZFP36L2, ZFP91, ZFP91-CNTF, ZFYVE1, ZFYVE21, ZFYVE26, ZGPAT, ZGRF1, ZKSCAN4,
ZMAT2, ZMIZ1, ZMIZ2, ZMPSTE24, ZMYM1, ZMYND8, ZNF12, ZNF133, ZNF140, ZNF143, ZNF155, ZNF165, ZNF2, ZNF205, ZNF213, ZNF223, ZNF226, ZNF23, ZNF233, ZNF250, ZNF252P, ZNF252P-AS1, ZNF253, ZNF26, ZNF268,
ZNF274, ZNF276, ZNF277, ZNF283, ZNF286A, ZNF3, ZNF335, ZNF337, ZNF34, ZNF341, ZNF350, ZNF367, ZNF384, ZNF398, ZNF408, ZNF417, ZNF425, ZNF426, ZNF460, ZNF461, ZNF473, ZNF490, ZNF493, ZNF500, ZNF503,
ZNF503-AS2, ZNF543, ZNF547, ZNF548, ZNF554, ZNF556, ZNF561, ZNF562, ZNF569, ZNF570, ZNF572, ZNF576, ZNF579, ZNF581, ZNF584, ZNF585B, ZNF598, ZNF599, ZNF614, ZNF626, ZNF628, ZNF644, ZNF646, ZNF668, ZNF669,
ZNF687, ZNF689, ZNF700, ZNF701, ZNF708, ZNF721, ZNF738, ZNF76, ZNF764, ZNF768, ZNF770, ZNF778, ZNF787, ZNF789, ZNF791, ZNF805, ZNF830, ZNF837, ZNF841, ZNF850, ZNF91, ZNFX1, ZNG1C, ZNG1E, ZNHIT2,
ZNHIT3, ZNRD2, ZPR1, ZRANB2, ZRANB3, ZSCAN22, ZSCAN31, ZSCAN9, ZSWIM1, ZSWIM3, ZSWIM4, ZSWIM6, ZW10, ZYX

Set: SRF_HepG2_hg19_2
